THIMEROSAL
Homo sapiens, DGIdb

Targets (23):
- ALDH1A1 (aldehyde dehydrogenase 1 family member A1): DTC
- ALOX15 (arachidonate 15-lipoxygenase): DTC
- ALOX15B (arachidonate 15-lipoxygenase type B): DTC
- AR (androgen receptor): DTC
- ATXN2 (ataxin 2): DTC
- CASP6 (caspase 6): DTC
- FEN1 (flap structure-specific endonuclease 1): DTC
- GMNN (geminin DNA replication inhibitor): DTC
- HPGD (15-hydroxyprostaglandin dehydrogenase): DTC
- HSD17B10 (hydroxysteroid 17-beta dehydrogenase 10): DTC
- HSP90AA1 (heat shock protein 90 alpha family class A member 1): DTC
- HTT (huntingtin): DTC
- IDH1 (isocitrate dehydrogenase (NADP(+)) 1): DTC
- KDM4A (lysine demethylase 4A): DTC
- MAPK1 (mitogen-activated protein kinase 1): DTC
- NR1H4 (nuclear receptor subfamily 1 group H member 4): DTC
- NTSR1 (neurotensin receptor 1): DTC
- PLK1 (polo like kinase 1): DTC
- RXRA (retinoid X receptor alpha): DTC
- SMAD3 (SMAD family member 3): DTC
- TLR9 (toll like receptor 9): DTC
- TP53 (tumor protein p53): DTC
- VDR (vitamin D receptor): DTC
